# gastric tubular adenocarcinoma

Organism: Drosophila melanogaster
Source: Alliance of Genome Resources disease annotations
Evidence codes: IEA electronic annotation

Associated genes (2):
- ci (cubitus interruptus): marker via orthology, IEA based on GLI1 (Hsa)
- smo (smoothened): marker via orthology, IEA based on SMO (Hsa)

Identifier: DOID:6595
Synonyms: tubular adenocarcinoma of stomach
Parent terms: is a gastric adenocarcinoma; is a tubular adenocarcinoma
